Organism: Homo sapiens
Source: ChEA3 tissue library, lymphatic
Content: genes co-expressed with the factor in samples of this tissue

Co-expressed genes (300):
STARD8, ZNF658, SOCS6, SMAD9, PCDHGA4, CNTNAP3P2, DOCK1, SAMD13, MPDZ, PHKA1, FAM20B, RLIM, PCDHB10, ENAH, NDUFS1, NME5, NUCKS1, FAM199X, PCDHGB3, EXOC6B, EML1, AHCTF1, KLHL23, RBFOX2, ZZZ3,
ECPAS, B3GALNT2, CDC27, PCDHB14, PCDHGB5, TSNAX-DISC1, RAVER2, TMOD2, BPNT2, ZNF263, PTK2, ODAD2, MAGI3, ZNF214, KHDRBS3, SUN1, CACNA2D1, ADCY1, SRRM3, CSRNP3, GPD2, ARHGEF12, SMAD5, PRTFDC1, HECTD2,
RP11-61N20.3, SLC44A5, ZNF772, HHIPL1, PCDHB3, NFIB, SPTBN2, ANKRD50, FP325317.1, ELAPOR2, TCF4, NFIA, WDR11, TP53TG5, PREPL, CAMSAP1, ZNF676, CHEK2P2, GRIK1, SEC23A, RIMS1, USP31, CNTLN, SPIN1, TNKS,
PMCHL2, LRP6, GTF3C4, IPMK, ACTG1P4, AC021106.1, DNAJC6, WDR47, CTB-16J4.1, HECTD1, LANCL2, STK32A, TMTC2, ATRNL1, TWSG1, MYO1D, AVIL, TMEM240, PCLO, ARL5A, PCDHB12, PLXNB3, PCDHB18P, NUP133, STRN,
ZNF426, PCDHGB2, OLFM1, LONRF2, ERC2, TTL, TUSC1, PARD3, EFNA3, PSG1, AC145141.1, ZHX1, SLC35A5, ARHGEF37, GRID2IP, CAND1, NUP155, RP11-211A18.2, PIEZO2, CDKN1C, POU3F2, USP33, KIF13A, FKTN, MSH4,
AC104057.1, RP11-796G6.1, DYRK3, RCOR2, CPNE6, YWHAEP5, BHLHE22, CLTC, RP11-1166P10.1, NPM1P35, CRMP1, SPTBN1, RP11-79L9.2, NCS1, RP1-99E18.2, UBE3C, HMGB1P11, ATL3, DPY19L3, HMGN2P3, LRCH2, NALF2, PSG9, CADPS2, MYOZ2,
SUCO, ADAM11, SPTBN4, EDEM3, SLC9D1, SLC25A27, NCKAP1, PGAP4, AFDN, AL021546.6, KLHL10, COPRS, RPS2P48, HTR1F, IRX2, TJP1, MAP2, TWF1, SEMA3E, FAXC, FEM1A, YES1, MTND3P22, ZFYVE16, UBR3,
YBX1P1, PKIB, NRG3, RP11-522B15.6, AQP4, RPL7P11, GPR137C, AC005477.1, TUSC3, PSG6, CEACAMP10, MYH10, KCTD3, USP40, BEST2, RP11-475E11.9, TPI1P1, IL6ST, PIP5KL1, RP11-369K16.1, RNF148, FLCN, PTPDC1, CLCN4, RP11-680G24.4,
PIGK, RP11-488L18.1, ZNF887P, CAMSAP2, CRK, MTCO3P43, BARHL1, HNRNPCP6, TMEM25, SMAD6, DPY19L2P1, MSI1, ADCYAP1, DPY19L1, ERCC6, HDLBP, SOX6, RAC1P4, GTF2A1, WDR88, TSC1, ZNF479, PANX3, RP11-301G23.1, ACAN,
TLL1, SCML2, PRDX1P1, KCND2, LARP4, RP11-65E22.2, RANBP2, ZMAT4, PANK3, GRID1, ZIM2, RP13-492C18.2, RP11-234A1.1, AC009948.7, RGS8, MTR, KCTD9P3, POLR3DP1, KCNMB3P1, ESRRG, AC016734.2, RP11-713C19.2, ZNF536, RIN2, USP22,
DNAJB3P, AQP10, ZFHX4, CEACAMP11, WDR3, BRAFP1, EEF1A1P1, STXBP1, CELF3, PTCHD4, CYFIP1, PAICSP4, PCDHB13, TMEM253, POU1F1, MTCO1P21, HNRNPH1P3, RP1-203P18.1, WDR43, IBA57, RP11-110J1.2, RP1-136J15.5, RP11-560B16.5, RP11-552O4.2, SLC8A2,
SGO1P1, NHLH1, PTTG3P, RP11-656G20.1, PCNPP5, DYNLL1P1, CICP9, DYNC1LI2, YWHAZP4, AK4P6, VTI1BP4, RP11-160C18.2, RPS3AP39, WNT9A, BMPR2, PPP2R2A, PSAPL1, AC004022.8, SOX1, PDIA2, USH2A, RP11-321E2.8, RP3-481A17.1, RP11-249L21.4, CBLL2

Transcription factor: ZNF189 (zinc finger protein 189)
